# Laryngitis

Organism: Homo sapiens
Source: Harmonizome dataset DISEASES Text-mining Gene-Disease Association Evidence Scores 2025
Set type: disease
Association: gene-disease associations from automated text-mining of biomedical literature
Measurement: association by text-mining

A laryngeal disease involving an inflammation of the larynx leading to hoarse voice or a complete loss of voice due to irritation of the vocal cords caused by viral, bacterial or fungal infection, inflammation due to overuse of the vocal cords and excessive coughing, smoking, or alcohol consumption. (Human Disease Ontology, DOID_3437)

Genes (61):
- ATP4A (ATPase H+/K+ transporting subunit alpha)
- ATP12A (ATPase H+/K+ transporting non-gastric alpha2 subunit)
- CRP (C-reactive protein)
- IL6 (interleukin 6)
- TNF (tumor necrosis factor)
- IL1B (interleukin 1 beta)
- HRH2 (histamine receptor H2)
- IFNG (interferon gamma)
- IL4 (interleukin 4)
- IL10 (interleukin 10)
- ACE2 (angiotensin converting enzyme 2)
- CXCL8 (C-X-C motif chemokine ligand 8)
- CD4 (CD4 molecule)
- PGA4 (pepsinogen A4)
- PGA3 (pepsinogen A3)
- IL17A (interleukin 17A)
- IL5 (interleukin 5)
- IL1A (interleukin 1 alpha)
- LVRN (laeverin)
- CD8A (CD8 subunit alpha)
- GABBR1 (gamma-aminobutyric acid type B receptor subunit 1)
- GPT (glutamic--pyruvic transaminase)
- IL13 (interleukin 13)
- ALB (albumin)
- GNRH2 (gonadotropin releasing hormone 2)
- ACE (angiotensin I converting enzyme)
- PGA5 (pepsinogen A5)
- DNASE1 (deoxyribonuclease 1)
- TGFB1 (transforming growth factor beta 1)
- IL2 (interleukin 2)
- LTF (lactotransferrin)
- MPO (myeloperoxidase)
- FIMP1 (fertilization-influencing membrane protein 1)
- GCAT (glycine C-acetyltransferase)
- IFNA1 (interferon alpha 1)
- GAST (gastrin)
- PTGS2 (prostaglandin-endoperoxide synthase 2)
- TLR2 (toll like receptor 2)
- TTLL1 (TTL family tubulin polyglutamylase complex subunit L1)
- MUC5B (mucin 5B, oligomeric mucus/gel-forming)
- CYP2C19 (cytochrome P450 family 2 subfamily C member 19)
- TLR4 (toll like receptor 4)
- CXCL10 (C-X-C motif chemokine ligand 10)
- INS (insulin)
- TAC1 (tachykinin precursor 1)
- GABBR2 (gamma-aminobutyric acid type B receptor subunit 2)
- CCL2 (C-C motif chemokine ligand 2)
- NFKBIA (NFKB inhibitor alpha)
- SPATA31D4 (SPATA31 subfamily D member 4)
- NFKB1 (nuclear factor kappa B subunit 1)
- ALDH18A1 (aldehyde dehydrogenase 18 family member A1)
- IFNB1 (interferon beta 1)
- MUC5AC (mucin 5AC, oligomeric mucus/gel-forming)
- IL18 (interleukin 18)
- TMEM258 (transmembrane protein 258)
- MMP9 (matrix metallopeptidase 9)
- CAPN14 (calpain 14)
- TP53 (tumor protein p53)
- ICAM1 (intercellular adhesion molecule 1)
- MYD88 (MYD88 innate immune signal transduction adaptor)
- CSF2 (colony stimulating factor 2)
